Relations of Homo sapiens MIR183 in curated interaction databases, through Pathway Commons

MIR183 interacts with AGO2 (BioGRID) [PMID 29955039]; RIGI (BioGRID) [PMID 32513696].